Gene list: transforming
Species: Homo sapiens
Database: Harmonizome dataset GeneRIF Biological Term Annotations
Set type: biological term
Association: gene-biological term associations from literature-supported statements describing functions of genes
Measurement: association by literature curation

Genes (371):
ABL1, ACVR1, ACVRL1, ADAM17, ADAMTS4, AHI1, AKT1, ALAS2, ALK, ANGPTL4, APOA1, APP, AR, ARHGEF12, ARID1A, ARRB2, ASPN, BAG1, BAMBI, BBC3, BCAR1, BCAR4, BCL2, BCR, BGN,
BIK, BIRC5, BMP2, BMP4, BMP7, BMPR2, BRAF, BSG, BTK, C5, CACNA1D, CAV1, CBL, CCL2, CCL5, CCN2, CCN5, CCND1, CD24, CD28, CD34, CD4, CD40, CD44, CDC25A,
CDC42, CDH1, CDH3, CDH5, CDK2, CDKN1A, CDKN1B, CDKN2A, CENPW, CKAP5, CLDN4, CNN1, COL1A1, COL1A2, CPD, CREB1, CRP, CSF1, CSF2, CSNK1D, CST3, CTCF, CTNNB1, CTSB, CUX1,
CXCL10, CXCL12, CXCL8, CXCR4, DAB2, DAXX, DCN, DEFA1, DYRK1A, EDN1, EED, EGF, EGFR, EGR1, EHD1, EIF4E, ENG, EP300, ERAS, ERBB2, ERBB3, ERBB4, ERRFI1, ETV1, EWSR1,
F2, F2R, F3, FAU, FBN1, FCGR3A, FGF1, FGF2, FGFR1, FGFR2, FGFR3, FN1, FOSL1, FOXO3, FOXP1, FOXP3, FOXQ1, FRS2, GADD45A, GADD45B, GADD45G, GAEC1, GDF11, GDF15, GH1,
GH2, GIPC1, GLI1, GLI2, GNL3, GOLM1, GPC3, GPX1, GREM1, GSK3B, H2AX, HAS2, HAVCR2, HDAC1, HDAC3, HEXIM1, HGF, HIF1A, HIVEP3, HMOX1, HNF4A, HOXA9, HOXB9, HRAS, HRH4,
HTRA2, ICAM1, ID1, ID2, IFNG, IGF1, IL10, IL12A, IL15, IL17A, IL1B, IL1R1, IL2, IL22, IL27RA, IL2RA, IL6, IL7, INHA, INHBA, ITCH, ITGA2, ITGAV, ITGB3, ITGB5,
ITGB6, ITGB8, ITK, JAK3, JUN, KAT2B, KAT5, KIT, KL, KLF4, KLF5, KRAS, LAMA5, LBX1, LDHA, LEMD3, LEP, LEPR, LOXL1, LTBP1, LTBP2, LTBP3, LTBP4, MAFA, MAP2K1,
MAP2K2, MAP3K11, MAP3K3, MAP3K7, MAP3K8, MAPK1, MAPK14, MAPK3, MECOM, MED12, MEN1, MERTK, MGAT3, MIR106A, MIR141, MIR143, MIR145, MIR155, MIR21, MIR29A, MIR365A, MKI67, MMP13, MMP2, MMP7,
MMP9, MN1, MRTFA, MRTFB, MSN, MTA1, MTOR, MUC5AC, MYB, MYC, MYCN, MYOCD, NANOG, NCOA3, NET1, NEWENTRY, NFKB1, NFYA, NKX2-1, NODAL, NOTCH1, NOTCH3, NOX1, NR1I3, NR2C2,
NSD2, NUP214, NUP98, P4HA1, PAPSS2, PARP1, PAX5, PCSK5, PDGFA, PDGFRA, PELI2, PIK3CA, PIK3CB, PIK3CG, PIN1, PML, POSTN, POU5F1, PPARD, PPARG, PRKAA1, PRKCD, PRKCQ, PROM1, PTEN,
PTGS2, PTK2, PTK2B, PTK7, PTPN11, PTPN6, PTTG1, RAC1, RAC2, RARA, REL, RET, RETREG1, RGL4, RHOA, RNF11, RNF111, ROCK1, RPS6KA5, RUNX2, SAP30L, SERPINE1, SFTPA1, SFTPC, SHC1,
SHH, SKI, SKIL, SKP2, SMAD1, SMAD2, SMAD3, SMAD4, SMAD5, SMAD7, SMAD9, SMURF1, SNAI1, SNAI2, SOAT1, SOX4, SP1, SP3, SPHK1, SPHKAP, SPINK1, SPP1, SRC, STAT1, STAT3,
STK11, SYK, TAB3, TACC1, TACC3, TARDBP, TCIM, TERT, TGFA, TGFB1, TGFB1I1, TGFB2, TGFB3, TGFBI, TGFBR1, TGFBR2, TGFBR3, TGIF1, TGM2, THBS1, THBS2, TIMP1, TLR2, TLR4, TNF,
TNFAIP3, TNFRSF11A, TNFRSF11B, TNFRSF9, TNFSF10, TP53, TRADD, TRIM29, USP17L2, VAV1, VEGFA, VEGFC, WWTR1, YEATS4, YIPF5, ZEB1, ZEB2, ZFP36, ZFYVE9, ZNF580, ZYX
